Organism: Drosophila melanogaster
Source: FlyEnrichr library GO Biological Process GeneRIF Predicted zscore
Set type: genes predicted for the term from their co-expression with genes already linked to it

Genes (55):
aPKC, Nrx-IV, mle, chn, bun, Ephrin, Eph, Cirl, jvl, DCP2, Dys, spen, ewg, Sxl, Lrrk, ed, Psi, PlexB, EcR, g, scrib, PDZ-GEF, Wnt5, wnd, dlg1,
Pcf11, AGO1, fs(1)h, 18w, S6kII, fwd, RhoGAPp190, PlexA, wit, Tnks, Ptp4E, psq, CtBP, Fak, ck, pod1, shg, Itpr, ths, Nf1, so, jing, par-1, Sema2b, DIP2,
klar, toy, kug, pum, emc

Gene set: negative regulation of gene silencing (GO:0060969)
